Organism: Mus musculus
Source: DIANA-TarBase v9

Targets supported by HITS-CLIP (3):
- Aff4 (AF4/FMR2 family, member 4)
- Kmt2a (lysine (K)-specific methyltransferase 2A)
- Ncoa6 (nuclear receptor coactivator 6)

microRNA: mmu-miR-3472
